# Chromosome 22 mosaic monosomy

Organism: Homo sapiens
Source: Enrichr library Rare Diseases AutoRIF ARCHS4 Predictions
Set type: genes associated with a disease
Resource: https://amp.pharm.mssm.edu/geneshot/

Genes (200):
ABL1, ACIN1, ACTN4, ADAM15, AKT1S1, ANAPC2, ANKRD52, AP3D1, APH1A, ARFGAP1, ATXN2L, ATXN7L3, BAG6, BCAR1, BCL9L, BLTP2, BTBD2, CANT1, CAPN1, CAPN15, CAPNS1, CARM1, CCAR2, CDC42BPB, CDK16,
CENPB, CEP170B, CERS2, CHPF, CHPF2, CIC, CLPTM1, CLUH, CNOT12, CPSF1, CSNK1G2, DAG1, DCAF15, DDX54, DHX37, DLST, DNM2, DVL1, DVL3, EEF2, EIF3B, EIF4G1, EIF4H, EPHB4, ERF,
ERGIC1, FAM120A, FAM168B, FBRS, FBXL19, FLII, FLNA, GANAB, GATAD2A, GCN1, GIPC1, GNB2, GPR107, GTF3C1, HCFC1, HDGF, HDLBP, HIRA, HNRNPL, HNRNPUL1, INCENP, INF2, INPPL1, INTS1, IRAK1,
ISY1-RAB43, KDM5C, KHSRP, KIF1C, KLF16, LASP1, LMNA, LMNB2, LONP1, LRP5, LRRC59, LZTS2, MAPKAP1, MAPKAPK2, MAZ, MGAT4B, MINK1, MLEC, MLLT1, MOGS, MPRIP, MTA1, MYH9, MYO1C, NACC1,
NCLN, NCOR2, NDST1, NELFB, NFE2L1, NIBAN2, NOP9, NPLOC4, NUCB1, NUMA1, P4HB, PBX2, PCNX3, PES1, PHRF1, PIEZO1, PKD1P1, PKM, PKN1, PLCB3, PLCG1, PLXNB2, PNPLA6, PPP1R14B, PPP6R1,
PRKCSH, PRPF19, PRR12, PRRC2A, PRRC2B, PSMD3, PTBP1, PTPA, PTPN23, RAB1B, RAB35, RAD23B, RAI1, RANGAP1, RAVER1, REXO1, RNF40, RP11-958N24.1, RPS6KA4, RUSF1, SACK1H, SART1, SBF1, SCAF1, SCRIB,
SDF4, SEC16A, SEC61A1, SELENON, SENP3, SEPTIN9, SH3BP5L, SHC1, SKI, SLC27A4, SLC38A10, SLC39A7, SLC4A2, SMARCD2, SMG5, SPINDOC, SREBF2, STRN4, SUPT5H, SUPT6H, SURF4, SYMPK, SZRD1, TAOK2, TBC1D9B,
TFE3, TKT, TMEM250, TMEM259, TNRC18, TRIM28, TSPAN17, TTLL12, U2AF2, UBA1, UBTF, UPF1, USP19, USP5, VARS1, WDR1, WIZ, XAB2, YKT6, ZC3H7B, ZDHHC5, ZNF598, ZNF768, ZNF787, ZNF865
